Compound: WAY-303967
Species: Homo sapiens
Database: Probes & Drugs

Targets (4):
- HPGD (15-hydroxyprostaglandin dehydrogenase): biochemical pActivity 4.65
- NPC1 (NPC intracellular cholesterol transporter 1): biochemical pActivity 5.25
- RAB9A (RAB9A, member RAS oncogene family): biochemical pActivity 5.45
- SMN1 (survival of motor neuron 1, telomeric): biochemical pActivity 5.4
